Organism: Homo sapiens
Source: Probes & Drugs

Targets (10):
- CHRNB2 (cholinergic receptor nicotinic beta 2 subunit): cellular pActivity 7.24
- SLC6A3 (solute carrier family 6 member 3): cellular pActivity 6.34
- CHRNA3 (cholinergic receptor nicotinic alpha 3 subunit): cellular pActivity 7.8
- CHRNB4 (cholinergic receptor nicotinic beta 4 subunit): cellular pActivity 7.8
- CHRNA1 (cholinergic receptor nicotinic alpha 1 subunit): cellular pActivity 7.06
- CHRNB1 (cholinergic receptor nicotinic beta 1 subunit): cellular pActivity 7.06
- SLC6A2 (solute carrier family 6 member 2): cellular pActivity 6.14
- CHRND (cholinergic receptor nicotinic delta subunit): cellular pActivity 7.06
- CHRNA4 (cholinergic receptor nicotinic alpha 4 subunit): cellular pActivity 7.24
- CHRNG (cholinergic receptor nicotinic gamma subunit): cellular pActivity 7.06

Compound: PD180065
